PFOCR Pathways 2023
Organism: Homo sapiens
Source: Enrichr
Each entry lists genes read from a pathway figure of a published paper.

AANAT, ASMT, AHR, CYP1B1, CYP2C19, PDC (PMC7235470 F1)
GHRH, IGFBP3, IGF1, MTOR, IGF1R (PMC7262792 F3)
APCS, APC, SAG, TLR4, ICAM1 (PMC7185488 F3)
EVC, DHH, SHH, SMO, IHH, EVC2 (PMC7817854 F2)
FABP3, BCL6, RBMS1, B3GNT2, GK2, ADD2, FOXP3 (PMC7288517 F6)
BAD, XIAP, EIF4E, MTOR, BID (PMC7515865 F3)
SOCS3, PTPN1, PTPN2, IL6, CNTF, STAT3, JAK2 (PMC7888496 F4)
TPR, ST7, PTPRZ1, STARD3NL, HGF, MET, CBL, HLA-DRB1 (PMC7781009 F1)
TF, PPARA, IRS1, TRF, ADIPOR1, APPL1 (PMC7178193 F2)
TRAF5, ARID5A, TRAF6, MAK, TRAF2 (PMC7550684 F1)
UNK, PAK1, NOX4, PDGFB, PDK1, MTOR (PMC7699590 F2)
SRC, BAD, PTEN, GRB2, PDK1, MTOR (PMC2696318 F7)
AXL, AKT1, TYRO3, MERTK, GAS6 (PMC7556532 F8)
FAS, TRADD, TAT, FADD, TNF, BID (PMC7044792 F1)
SHH, CDK6, SMO, HES1, MTOR (PMC7266940 F3)
EGF, PIP, PLP2, PTEN, MTOR (PMC7429631 F1)
CBS, BHMT, CTH, MTHFR, MET, AS3MT (PMC6903391 F3)
WNT10B, GSK3B, APC, LRP6, AXIN2, LRP5 (PMC7900430 F2)
SMO, STAT3, CDH1, CXCL2, CXCL1, CXCL5 (PMC6791268 F2)
CYLD, TRADD, MAK, FADD, TRAF2, MLKL, TAB2 (PMC7465132 F2)
LATS2, LATS1, TAFAZZIN, MST1, SAV1 (PMC7417304 F1)
CXCL10, RRM2, IRF3, CCL5, CGAS (PMC8051110 F10)
ACD, DAP, MIA, OTP, TYR, AGT (PMC6089887 F3)
EGF, PTEN, HIF1A, EGFR, MDM2 (PMC7867045 F3)
TEC, CXCL10, EGFL7, CD4, IFNG, CGAS, FGF2 (PMC7466447 F1)
RELA, TRAF1, TAB3, TRAF3, TRAF2, TAB2, NLK (PMC7723893 F2)
AR, PLP2, PTEN, PCK1, MTOR (PMC7017171 F1)
CASP9, SYNJ1, BAD, PLP2, MTOR (PMC7806659 F10)
GSN, FOSL1, SYK, SRF, SNAI2, EHMT2, ETV5, GLIS2 (PMC7821223 F5)
MC1R, TYRP1, DCT, HGF, MITF, LIF, SOX9, TYR (PMC5466503 F2)
PC, PDHA1, PCX, GPD2, DLAT, DLD, RAD1, LPA (PMC7242447 F3)
HDAC6, MAP3K1, BAD, FOS, BRAF, GRB2, JUNB, RAF1 (PMC4024346 F1)
ABCA1, LRP1, ABCG1, APOE, LDLR (PMC7055192 F3)
SRC, CDK6, STAT3, CDH1, CDK4, CDK2, BCL2, RAC1 (PMC7300250 F1)
DAB2, NPL, VEGFC, EPHA2, HIF1A, CCL18 (PMC7014257 F2)
HSD3B7, CYP27A1, CYP7B1, CYP46A1, CYP7A1, CYP8B1, CH25H, CYP39A1 (PMC6996149 F1)
RET, VDR, CAT, GFRAL, GDNF, MAK, GFRA1 (PMC7460797 F2)
IGFBP2, INSR, IGF2R, IRS1, STC1, IGF2, IGF1R (PMC6541695 F2)
SNRPD2, MAGED2, MYC, AIP, DUSP14, PRSS22 (PMC7289300 F5)
EGF, LAPTM4B, CASP9, MMP2, GSKIP, MMP9, FOXO4, EGFR (PMC5161753 F5)
